microRNA set: AAGGUAG
Species: Arabidopsis thaliana
Database: miEAA, miRBase Seed family mature

microRNAs (1):
ath-miR417
